Phenotype: biofilm formation: increased duration
Species: Candida albicans SC5314
Database: Candida Genome Database phenotype annotations
Description: The ability to form a layer on solid surfaces with or without other microorganisms.

Genes whose perturbation gives this phenotype (1):
- ECE1 (candidalysin): null, homozygous diploid, classical genetics, reduced neutrophil-mediated biofilm elimination in intravascular catheters PMID:38885290
